Organism: Mus musculus
Source: miEAA, GO Annotations indirect mature

microRNAs (65):
mmu-let-7b-5p, mmu-miR-10a-5p, mmu-miR-10b-5p, mmu-miR-1199-5p, mmu-miR-122-5p, mmu-miR-124-3p, mmu-miR-129-5p, mmu-miR-130a-3p, mmu-miR-142a-3p, mmu-miR-149-5p, mmu-miR-17-5p, mmu-miR-181a-5p, mmu-miR-1896, mmu-miR-1934-5p, mmu-miR-1968-5p, mmu-miR-1b-5p, mmu-miR-21a-5p, mmu-miR-24-3p, mmu-miR-290a-5p, mmu-miR-292a-5p, mmu-miR-297b-3p, mmu-miR-29b-3p, mmu-miR-301b-3p, mmu-miR-3069-3p, mmu-miR-3095-3p,
mmu-miR-3102-5p, mmu-miR-3110-5p, mmu-miR-323-3p, mmu-miR-339-5p, mmu-miR-340-5p, mmu-miR-3473b, mmu-miR-3475-3p, mmu-miR-370-3p, mmu-miR-378a-3p, mmu-miR-425-5p, mmu-miR-466a-3p, mmu-miR-466b-3p, mmu-miR-466c-3p, mmu-miR-466d-3p, mmu-miR-466d-5p, mmu-miR-466e-3p, mmu-miR-466i-5p, mmu-miR-466k, mmu-miR-466l-5p, mmu-miR-466m-3p, mmu-miR-466n-3p, mmu-miR-466o-3p, mmu-miR-466p-3p, mmu-miR-467f, mmu-miR-467g,
mmu-miR-503-5p, mmu-miR-5098, mmu-miR-5101, mmu-miR-5108, mmu-miR-5114, mmu-miR-5125, mmu-miR-5133, mmu-miR-541-5p, mmu-miR-669f-3p, mmu-miR-669m-3p, mmu-miR-706, mmu-miR-758-3p, mmu-miR-759, mmu-miR-760-3p, mmu-miR-9-5p

microRNA set: coreceptor activity (GO:0015026)
